Transcription factor: ZNF628 (zinc finger protein 628)
Species: Homo sapiens
Database: ChEA3 tissue library, retina
Content: genes co-expressed with the factor in samples of this tissue

Co-expressed genes (300):
ZNF579, SH3GL1, LMF2, RFX1, SCAF1, RAVER1, MAP1S, AKT1S1, CPTP, JOSD2, GGN, BCKDK, PPARD, RAB5C, MED15, ZNF524, ARHGDIA, INF2, MBD3, SLC10A3, SYDE1, POLR2E, NACC1, SLC38A12, MBOAT7,
RNPEPL1, DDA1, COMT, CYB5R3, ZBTB45, AP2A1, BCAR1, TM9SF1, YIPF2, TSPO, GIPC1, CDC42EP1, SF3A2, FAM174C, SURF4, NCLN, TIMM13, ATG2A, FURIN, SNAPC2, AGPAT2, LRP10, AP2S1, TMUB1, HPS1,
RNF26, KIAA2013, NACC2, FBXW5, MAP3K11, SORBS3, PIGQ, DNASE1L1, SHISA4, UNC93B1, XKR8, HOMER3, MARVELD1, SIRT6, CCDC61, AC112497.1, RELA, TMEM115, PTPA, CAPN1, GNB2, CASTOR1, C1QTNF12, PRKCSH, PPP6R1,
SMPD1, SKI, RAB1B, SLC35B2, MVB12A, MAP2K2, NCOR2, SEPTIN9, UBTD1, EMD, LRFN3, TRAF7, ABHD17A, SDF4, RRBP1, CD81, RAB34, PRR12, ZNF837, ELOVL1, BRI3, TSPAN4, B3GNT9, SLC39A13, TGFB1,
SHKBP1, ZBTB42, CANT1, TOR4A, UNC45A, PIK3R2, TMEM250, SLC35E4, DAP, SLC35C1, RITA1, ANXA11, ZNF668, PTPN23, TTYH3, KIF1C, ZNF865, TMEM184B, GFUS, NINJ1, AC018755.16, CHST14, SPHK2, C11orf68, SLC25A1,
RNH1, GNA11, MVP, EPHX4, PGLS, MAP2K7, ICAM3, SCAMP4, CCDC106, TMEM256-PLSCR3, SRM, FBXL9P, SLC25A39, PGAP6, FAH, SCAMP2, MAPKAPK2, BCL9L, NR1H2, HSPB1, HDAC10, ZNF575, FZD2, LMAN2, MED16,
GIT1, C19orf47, CMC4, TMEM121, INPPL1, CTSD, SIX5, CA5BP1, GLIS2, TMEM102, DGKQ, CENPB, RAD23A, TUBGCP2, PCNX3, TRIP6, HLA-C, TNS3, CTB-50L17.10, ORAI3, TADA3, RFXANK, COPE, ERCC2, DAG1,
SETD1A, CASKIN2, COASY, RP11-565P22.6, MPG, SCYL1, HSF1, RPLP1, ARPC4, NAGS, TMEM214, STX4, B9D2, ISOC2, COPZ2, CRAT, NCKAP5L, SNX17, RAB11FIP5, MIEN1, GPAA1, SLC67A1, SLC12A4, BORCS8-MEF2B, LAMTOR1,
SLC33A2, ABCC1, RBM42, SPATC1L, MGAT4B, GBA1, ZYX, CNN2, XYLT2, MRPL12, ZNF503, PLPPR2, GALK1, TNFRSF1A, FAM234A, EPN1, PCYT2, NME4, LYPLA2, RHBDF1, CHPF2, LTBR, GAMT, PIGT, BABAM1,
ARHGAP23, LIMK1, WIZ, ADAT3, UBXN6, KDELR2, HSPBP1, PRR22, NECTIN2, SLC38A10, PML, CHERP, TBC1D22A, TMEM129, CCDC102A, PTTG1IP, LRRC8A, TP53I3, RPS6KA4, SIGMAR1, MAN2B2, TST, SCARF2, PSMB10, CORO1B,
NTN4, STRN4, NFIX, ZC3H3, UROS, RAB32, PARP3, NHSL3, ABCD1, FDX2, DOLK, NEK6, TRABD, MAP7D1, CAPNS1, EHD2, TAX1BP3, SHB, IKBKG, EPHX1, SLC52A2, TMED9, SHARPIN, EHD1, GSTT2B,
TBC1D10B, PNPLA6, PTPN1, AP5B1, PPDPF, INTS1, SZRD1, GAS2L1, BTBD2, B3GALT6, GNAI2, CTDSP1, YIF1B, POLDIP2, MLLT1, GALNT10, AC024592.12, SELENOO, ABHD16B, RAB43, CIB1, CD151, CSK, MAN2B1, SLC9A1
